Organism: Saccharomyces cerevisiae S288C
Source: Saccharomyces Genome Database phenotype annotations

Genes whose perturbation gives this phenotype (54):
- ALY1 (Aly1p): overexpression, systematic mutation set, exacerbates toxicity PMID:27693355
- BEM3 (GTPase-activating protein BEM3): overexpression, systematic mutation set, exacerbates toxicity PMID:27693355
- BIK1 (Bik1p): overexpression, systematic mutation set, exacerbates toxicity PMID:27693355
- BIM1 (microtubule-binding protein BIM1): overexpression, systematic mutation set, exacerbates toxicity PMID:27693355
- CCS1 (copper chaperone CCS1): null, classical genetics, aerobic conditions PMID:19129474
- CDC5 (polo kinase CDC5): overexpression, systematic mutation set, exacerbates toxicity PMID:27693355
- CHD1 (chromatin-remodeling ATPase CHD1): reduction of function, systematic mutation set PMID:34663920
- CHO1 (CDP-diacylglycerol-serine O-phosphatidyltransferase): reduction of function, systematic mutation set PMID:34663920
- CYC8 (transcription regulator CYC8): null, classical genetics PMID:35123133
- FHL1 (Fhl1p): overexpression, systematic mutation set, exacerbates toxicity PMID:27693355
- FKH1 (forkhead family transcription factor FKH1): overexpression, systematic mutation set, exacerbates toxicity PMID:27693355
- FKH2 (forkhead family transcription factor FKH2): overexpression, systematic mutation set, exacerbates toxicity PMID:27693355
- FRE1 (ferric/cupric-chelate reductase): overexpression, systematic mutation set, exacerbates toxicity PMID:27693355
- FRS2 (phenylalanine--tRNA ligase subunit alpha): reduction of function, classical genetics PMID:27226603
- HAA1 (Haa1p): overexpression, systematic mutation set, exacerbates toxicity PMID:27693355
- HAP4 (transcription factor HAP4): overexpression, systematic mutation set, exacerbates toxicity PMID:27693355
- HOF1 (formin-binding protein HOF1): overexpression, systematic mutation set, exacerbates toxicity PMID:27693355
- ICS2 (Ics2p): overexpression, systematic mutation set, exacerbates toxicity PMID:27693355
- IRA2 (Ras GTPase activating protein IRA2): null, classical genetics PMID:15629464
- KAP123 (karyopherin KAP123): overexpression, systematic mutation set, exacerbates toxicity PMID:27693355
- KAP95 (karyopherin beta): overexpression, systematic mutation set, exacerbates toxicity PMID:27693355
- KIP2 (Kip2p): overexpression, systematic mutation set, exacerbates toxicity PMID:27693355
- KIP3 (tubulin-dependent ATPase KIP3): overexpression, systematic mutation set, exacerbates toxicity PMID:27693355
- MBR1 (Mbr1p): overexpression, systematic mutation set, exacerbates toxicity PMID:27693355
- MRS4 (Fe(2+) transporter): overexpression, systematic mutation set, exacerbates toxicity PMID:27693355
- MSN1 (Msn1p): overexpression, systematic mutation set, exacerbates toxicity PMID:27693355
- MYO2 (myosin 2): overexpression, systematic mutation set, exacerbates toxicity PMID:27693355
- NAR1 (iron-sulfur cluster assembly protein NAR1): null, heterozygous diploid, slower growth relative to wt and reduced growth in plate assays PMID:24486555
- POS5 (NADH kinase): null, classical genetics PMID:12727869
- PPZ2 (salt homeostasis regulator): overexpression, systematic mutation set, exacerbates toxicity PMID:27693355
- PUT1 (proline dehydrogenase): overexpression, classical genetics PMID:16751508
- RIM15 (protein kinase RIM15): reduction of function, systematic mutation set PMID:34663920
- RNR4 (ribonucleotide-diphosphate reductase subunit RNR4): unspecified, classical genetics PMID:11585367
- RPC53 (DNA-directed RNA polymerase III subunit C53): reduction of function, systematic mutation set PMID:34663920
- RSP5 (NEDD4 family E3 ubiquitin-protein ligase): overexpression, systematic mutation set, exacerbates toxicity PMID:27693355
- SCD5 (Scd5p): overexpression, systematic mutation set, exacerbates toxicity PMID:27693355
- SDH3 (succinate dehydrogenase cytochrome b subunit SDH3): null, classical genetics PMID:17636259
- SDH4 (succinate dehydrogenase membrane anchor subunit SDH4): null, classical genetics PMID:17636259
- SET4 (Set4p): overexpression, systematic mutation set, exacerbates toxicity PMID:27693355
- SKY1 (serine/threonine protein kinase SKY1): reduction of function, systematic mutation set PMID:34663920
- SLT2 (mitogen-activated serine/threonine-protein kinase SLT2): reduction of function, systematic mutation set PMID:34663920
- SMP1 (Smp1p): overexpression, systematic mutation set, exacerbates toxicity PMID:27693355
- SOD1 (superoxide dismutase SOD1): null, classical genetics, aerobic conditions PMID:19129474; null, classical genetics PMID:29305896
- SOD2 (superoxide dismutase SOD2): null, classical genetics PMID:22561997; null, classical genetics PMID:29305896
- SPO23 (Spo23p): overexpression, systematic mutation set, exacerbates toxicity PMID:27693355
- STP3 (Stp3p): overexpression, systematic mutation set, exacerbates toxicity PMID:27693355
- TUB2 (beta-tubulin): overexpression, systematic mutation set, exacerbates toxicity PMID:27693355
- TUP1 (chromatin-silencing transcriptional regulator TUP1): null, classical genetics PMID:35123133
- UBI4 (ubiquitin): null, classical genetics PMID:29116578
- UBP11 (ubiquitin-specific protease UBP11): overexpression, systematic mutation set, exacerbates toxicity PMID:27693355
- UTH1 (SUN family protein UTH1): null, classical genetics PMID:20070376
- WHI4 (Whi4p): overexpression, systematic mutation set, exacerbates toxicity PMID:27693355
- YHR131C (uncharacterized protein): overexpression, systematic mutation set, exacerbates toxicity PMID:27693355
- YOX1 (Yox1p): overexpression, systematic mutation set, exacerbates toxicity PMID:27693355

Phenotype: resistance to chemicals: decreased (paraquat)
Parent terms: is a resistance to chemicals: decreased
